Gene list: 17603561-STable1
Species: Homo sapiens
Database: Harmonizome dataset GeneSigDB Published Gene Signatures
Study: PMID:17603561
Link: http://genesigdb.org/genesigdb/signaturedetail.jsp?signatureId=17603561-STable1
Set type: PubMedID
Association: gene-PubMedID associations by PubMedID of publication reporting gene signature
Measurement: association by data aggregation

Genes (190):
BMAL2, NAT1, VAV3, KRT18, REEP6, KIF14, OCA2, GNAI1, FBXL16, HID1, NIBAN2, THRSP, MANEAL, P2RY2, GRHL2, TTC39A, SOD2, PLAAT3, COL9A1, NME5, ABCC11, HMOX1, TEX12, TNFRSF11B, CXCL8,
AGR2, ANKH, PLOD2, VIM, ESR1, COLGALT1, RTN4RL1, PRR5-ARHGAP8, UPP1, NT5DC2, IL6, ERBB2, NMT2, MYC, FOXC1, CCDC125, FSIP1, G0S2, TRPS1, TMEM25, CREB3L4, ICAM1, STK16, ADORA2B, LARP6,
PCOLCE2, CA12, ARSD, MSN, DNAJC12, EFHD1, KLHDC9, IL20RA, DHCR24, CTSZ, LAMP5, RSPH1, SCGB2A2, HRH1, OVOL2, COL27A1, CYP4Z1, BMP2, ZNF552, TESMIN, ADIRF, CSPG4, CLDN7, CALU, GPM6B,
BIK, BCAT1, SRD5A1, MYO5C, AGR3, SLC25A4, CRB3, TMEM158, KLHL23, AR, ANGPTL4, EVA1A, PLAGL1, FABP5, LRRC17, MAL2, PTX3, GSTM3, HRCT1, CEBPB, PLOD1, TFF3, DYNLRB2, GAL, ACOT4,
SERTAD4, TOM1L1, TMEM125, ELF4, EPCAM, ZDHHC11, ZG16B, TNFRSF12A, KRT19, HAS2, ABAT, ZFP62, PDIA2, SPINT2, COL9A3, HORMAD1, HYCC1, MB, IGF2BP3, CYP26B1, YBX3, S100A3, GOLT1B, DAZL, IL1R2,
EYA1, PTGER3, ACOX2, LRRC8C, ADM, PLEKHA6, MUCL1, CST6, FLNA, ZSCAN16, NPDC1, PRNP, F11R, HAPLN1, SCGB1D2, AZGP1, ELAPOR1, P3H2, FOXA1, IGF2BP2, TBC1D9, FOXD1, FRZB, COX6C, FJX1,
GABRA5, NHERF1, CDH1, SPDEF, PLAAT2, CEACAM6, REEP5, KDF1, GATA3, SCGB1D1, BCL2A1, SULT1B1, PLA2G4A, S100B, C11orf52, JCHAIN, SRSF12, MMEL1, ENPP2, IFI44L, PIP, MYB, ATOSA, TPD52, DNALI1,
EFNB1, PRR15L, FERMT1, CDH19, SCGB2A1, FOXL2, DACH1, ELL3, RET, AP1M2, BPIFB1, HCAR1, EPN3, XBP1, FXYD3
